KCTD8 (Homo sapiens): relations recorded in MSigDB transcription factor motif sets

KCTD8 has its expression controlled by ATF1; ATF2; ATF3; CREB1; IL10; JUN; MEIS1; POU1F1; REPIN1; TGIF1.